microRNA set: regulation of postsynaptic membrane potential (GO:0060078)
Species: Mus musculus
Database: miEAA, GO Annotations indirect mature

microRNAs (72):
- mmu-let-7b-5p
- mmu-miR-124-3p
- mmu-miR-129-5p
- mmu-miR-132-3p
- mmu-miR-135a-5p
- mmu-miR-136-5p
- mmu-miR-149-5p
- mmu-miR-15a-5p
- mmu-miR-17-5p
- mmu-miR-181a-5p
- mmu-miR-182-5p
- mmu-miR-1897-5p
- mmu-miR-190a-5p
- mmu-miR-199a-5p
- mmu-miR-1b-5p
- mmu-miR-203-5p
- mmu-miR-212-3p
- mmu-miR-216a-5p
- mmu-miR-216b-5p
- mmu-miR-223-3p
- mmu-miR-24-3p
- mmu-miR-26a-5p
- mmu-miR-297a-5p
- mmu-miR-297b-3p
- mmu-miR-297b-5p
- mmu-miR-297c-5p
- mmu-miR-301b-3p
- mmu-miR-30e-5p
- mmu-miR-3103-3p
- mmu-miR-324-3p
- mmu-miR-329-3p
- mmu-miR-339-5p
- mmu-miR-340-5p
- mmu-miR-362-3p
- mmu-miR-362-5p
- mmu-miR-376c-3p
- mmu-miR-425-5p
- mmu-miR-466a-3p
- mmu-miR-466b-3p
- mmu-miR-466c-3p
- mmu-miR-466d-3p
- mmu-miR-466d-5p
- mmu-miR-466e-3p
- mmu-miR-466i-3p
- mmu-miR-466i-5p
- mmu-miR-466k
- mmu-miR-466l-5p
- mmu-miR-466m-3p
- mmu-miR-466n-3p
- mmu-miR-466n-5p
- mmu-miR-466o-3p
- mmu-miR-466p-3p
- mmu-miR-467g
- mmu-miR-5101
- mmu-miR-5112
- mmu-miR-5124a
- mmu-miR-539-5p
- mmu-miR-541-5p
- mmu-miR-574-5p
- mmu-miR-592-5p
- mmu-miR-669f-3p
- mmu-miR-669m-3p
- mmu-miR-669n
- mmu-miR-686
- mmu-miR-692
- mmu-miR-706
- mmu-miR-712-5p
- mmu-miR-758-3p
- mmu-miR-760-5p
- mmu-miR-7b-5p
- mmu-miR-9-5p
- mmu-miR-96-5p
